GO term: perinuclear region of cytoplasm
Species: Homo sapiens
Database: Gene Ontology annotations
Description: Cytoplasm situated near, or occurring around, the nucleus.
Identifier: GO:0048471
Parent terms: is a cellular anatomical structure; part of cytoplasm
Child terms with annotated genes: perinuclear theca (14); perinuclear endoplasmic reticulum (24); cytoplasmic periphery of the nuclear pore complex (1)
Aspect: cellular component
Evidence codes: IBA biological aspect of ancestor; IDA direct assay; IEA electronic annotation; IMP mutant phenotype; IPI physical interaction; ISS sequence or structural similarity; NAS non-traceable author statement; TAS traceable author statement

Genes annotated directly (376):
- BICD1: located in, IMP PMID:17139249; IDA PMID:20089649
- ALOX12B: is active in, IBA | located in, IDA PMID:9837935; IEA
- OAS2: located in, IDA PMID:19923450; IEA
- STBD1: located in, IDA PMID:20810658; IDA PMID:21893048
- STC2: located in, IDA PMID:22503972
- GBP2: located in, IDA PMID:17266443; IEA
- NDFIP2: is active in, IBA | located in, IDA PMID:18776082
- LMNA: located in, IDA PMID:10080180
- CSF1: located in, IDA PMID:1739124
- HSP90AA1 (heat shock protein 90 alpha family class A member 1): is active in, IBA | located in, ISS (part of hippocampal neuron; part of neuronal cell body); IEA
- INF2: located in, IDA PMID:20023659; IEA
- SLC5A1: located in, IDA (part of epithelial cell of large intestine) PMID:12773314
- MAPRE3: located in, IDA PMID:10644998
- SET: located in, IDA PMID:11555662; IDA PMID:12524539
- FYN: located in, IEA; ISS (part of cardiac muscle cell) PMID:27525436
- LAMP1: located in, IMP PMID:18787122
- STX16: located in, IDA PMID:16154903
- ATXN2: located in, IDA PMID:17097639
- EPHA5: located in, IDA PMID:10375373
- GBP5: located in, IDA PMID:21151871
- TAF10: located in, IDA PMID:15870280
- PTK2B: located in, IDA PMID:18765415; IEA
- TLK2 (tousled like kinase 2): is active in, IBA | located in, IDA PMID:10455159; IEA
- ACSL3: located in, IDA (part of liver) PMID:14741744; IDA PMID:20605918
- ANGEL1: located in, IDA PMID:23814182
- TGFA (transforming growth factor alpha): located in, IDA PMID:15064403
- CDKN3: located in, IDA PMID:10669749; IEA
- TP53BP2: colocalizes with, IDA PMID:10646860 | is active in, IBA | located in, IDA PMID:14985081; IEA
- ATP7B: colocalizes with, IDA PMID:16939419
- DICER1: located in, IDA PMID:19022417; IEA
- TNKS2: located in, IDA PMID:11454873
- CAV2: is active in, IBA | located in, IDA PMID:18081315
- SEPTIN12: located in, IDA PMID:18047794
- HIF1AN: located in, IDA PMID:19726677; IEA
- S100A4: is active in, IBA | located in, IDA PMID:15033494
- MTDH: located in, IDA PMID:14980505; IDA PMID:15927426; IEA
- APC: located in, IDA PMID:18076571
- RTRAF: located in, IDA PMID:15147888; IEA
- GALNT6 (polypeptide N-acetylgalactosaminyltransferase 6): located in, IDA PMID:12506059
- ANP32A: is active in, IBA | located in, IDA PMID:11555662; IDA PMID:12524539
- NANOS3: is active in, IBA | located in, IDA (part of spermatocyte; part of testis) PMID:22899867; IEA
- HSP90AB1: is active in, IBA | located in, ISS (part of hippocampal neuron; part of neuronal cell body); IEA
- MT-RNR2: located in, IDA PMID:15619032
- SEPTIN9: located in, IDA PMID:15485874
- CLIC4 (CLIC family member 4): located in, IDA PMID:14569596
- SLK: located in, IDA PMID:26094769
- FMR1: located in, IDA PMID:24658146; IEA
- AVPR2: located in, IDA PMID:14757828
- SLC39A9 (solute carrier family 39 member 9): located in, IDA PMID:25014355; IDA PMID:34555425; IEA
- TNFSF12: located in, IDA PMID:14961121
- MLPH: located in, IDA (part of melanocyte) PMID:15357836
- TRMT112: located in, IDA PMID:25851604; IEA
- STMN2: located in, IDA PMID:18452648; IEA
- MTMR14: is active in, IBA | located in, IDA PMID:17008356
- PATJ (PATJ crumbs cell polarity complex component): located in, IDA PMID:18596123; IEA
- TNFSF13B: located in, IDA PMID:19828625
- VPS52: located in, IDA PMID:15878329
- ATP7A: located in, IDA PMID:10567439; IDA PMID:16397091; IDA PMID:8943055
- MCM3: located in, IDA PMID:20531406
- AXIN1: located in, IDA PMID:19038973
- NEDD4: located in, IDA PMID:9990509
- PDE2A: is active in, IBA | located in, IDA PMID:10375378
- RD3: located in, IDA PMID:29030614; IEA
- CDK2AP1: located in, IDA (part of basal cell; part of mouth mucosa) PMID:9506968
- STAT1: located in, IDA PMID:17275127
- RNF41: located in, IDA PMID:27353365
- EPN3 (epsin 3): located in, IDA PMID:11359770; IEA
- VPS33B: located in, IDA PMID:19109425
- AMFR: located in, IDA PMID:16275660
- MMD2: located in, IDA PMID:22500632
- MYO1B: located in, IDA PMID:21666684
- NLRC3: located in, IDA PMID:24560620
- BUD23 (BUD23 rRNA methyltransferase and ribosome maturation factor): located in, IDA PMID:25851604; IEA
- HSF1: located in, IDA PMID:21085490; IEA
- RAP1A: located in, IDA PMID:11359771; IEA
- RAB4A: located in, IDA (part of fibroblast) PMID:19590752; IDA (part of adipocyte) PMID:19590752
- ACTN4: located in, IDA PMID:15619032; IEA
- MYO6: located in, IDA PMID:9852149; ISS; IEA
- CTSB: located in, IDA PMID:15614436
- ZFYVE1: located in, IDA PMID:11739631
- S100A13: is active in, IBA | located in, IDA PMID:10722710
- MLC1: located in, IDA (part of glioblast) PMID:19931615; IDA PMID:22328087; IEA
- PUM2 (pumilio RNA binding family member 2): located in, IDA PMID:19168546; IEA
- CLN5: located in, IDA PMID:10992246
- PPIB: located in, IDA PMID:15989969
- SNAPIN (SNAP associated protein): located in, IDA PMID:19168546; IEA
- BANK1 (B cell scaffold protein with ankyrin repeats 1): located in, IDA PMID:23555801
- RAB40B: located in, IDA PMID:22042847
- AMBRA1: located in, TAS (existence overlaps cellular response to starvation; existence overlaps autophagy) PMID:21753002
- CDK5R1: located in, IDA PMID:12832520; IEA
- AZIN2: located in, IDA PMID:20188728; IEA
- CD34: located in, IDA (part of outer root sheath cell) PMID:7525669
- EIF4A2: located in, IDA PMID:11922617
- ADGRB1: located in, IDA PMID:26838550
- LAMP3: located in, IDA PMID:25681212
- HSPA1B: located in, IDA PMID:10205060; IDA PMID:15603737; IEA
- ACHE: located in, IDA PMID:14766237
- HCN4: located in, IDA PMID:12750403
- ANKRD13B: located in, IDA PMID:22298428; IEA
- RAB3A: located in, IDA PMID:27325790; IEA
- ABL1: located in, IDA PMID:17888034
- MEX3D: located in, IDA PMID:14769789
- NHERF1: located in, IDA (part of intestinal epithelial cell) PMID:24862762
- SLC5A3: located in, IDA (existence overlaps cellular response to stress) PMID:25756525
- GALNT1: located in, IDA PMID:12506059
- SPMIP6: is active in, IBA | located in, IDA PMID:15242845; IEA
- GNAS: located in, IDA (part of type B pancreatic cell) PMID:21584660
- ZNF675: located in, IDA PMID:11751921
- OSBP: located in, IDA PMID:24209621; IEA
- LAPTM5: located in, IDA PMID:28464033
- PRKN (parkin RBR E3 ubiquitin protein ligase): located in, IDA PMID:17097639; IEA
- STX7: located in, IDA PMID:18570918
- OPN1SW (opsin 1, short wave sensitive): located in, IDA PMID:30168605; IEA
- HHATL: located in, IDA PMID:11374908
- HFE: located in, IDA PMID:15880641; IDA (part of CL:1000338) PMID:9990067
- MX1: located in, IDA PMID:15047845; IEA
- PTPRM: located in, IDA PMID:15491993
- STH (saitohin): located in, IDA PMID:16186110
- CHERP: is active in, IBA | located in, IDA PMID:12656674; IEA
- TAOK1: located in, IMP PMID:12639963
- SLC17A3: located in, IDA PMID:15505377
- WWC1: located in, IDA PMID:18596123; IEA
- SRC: located in, IDA PMID:19307596; IEA
- TPPP3: colocalizes with, IDA PMID:17105200
- PLCG2: located in, IDA PMID:23555801
- PKN2: located in, IDA PMID:15364941
- WRNIP1: located in, IDA PMID:17888034
- RASEF: is active in, IBA | located in, IMP PMID:17448446; IEA
- TAF8: located in, IDA PMID:15870280
- TSC1: located in, ISS (part of hippocampal pyramidal neuron)
- ECE1: located in, IDA PMID:9710124
- ITM2C: located in, IDA PMID:18452648
- CHGA: located in, IDA (part of sympathetic neuron; part of chromaffin cell) PMID:20862257
- TWF2 (twinfilin actin binding protein 2): located in, IEA; ISS PMID:12807912
- HDAC6: located in, IDA PMID:12024216
- EIF2AK2: located in, IDA PMID:15121867; IEA
- VPS4A: located in, IDA PMID:11563910; IEA
- YBX3: located in, ISS PMID:22711822
- TLR4: located in, IDA (part of dendritic cell) PMID:15027902
- EIF4A1: located in, IDA PMID:20156963; IEA
- GALNT3: located in, IDA PMID:12506059
- CHODL: located in, IDA PMID:12079284
- CX3CL1: located in, ISS (part of hippocampal neuron; part of cerebral cortex neuron)
- CYB5R4 (cytochrome b5 reductase 4): located in, IDA PMID:10611283
- M6PR: located in, IDA PMID:16154903; IDA PMID:27385586
- GSDMA: located in, IDA PMID:17471240; IEA
- LMTK2: located in, IDA PMID:12832520; IDA PMID:18429820
- APLP1 (amyloid beta precursor like protein 1): located in, IDA PMID:16531006
- ABCA1: located in, IDA PMID:23931754
- CORO1B: located in, IDA (part of vascular associated smooth muscle cell) PMID:22619279
- NUPR1: located in, IDA PMID:16300740; IEA
- VTI1B: located in, IDA PMID:18570918
- MIR18A: located in, ISS (part of cardiac muscle cell)
- PRR7: located in, IMP (part of T cell) PMID:21460222; IEA
- SLC2A10: located in, IDA (part of vascular associated smooth muscle cell) PMID:16550171; IEA
- MLF1: located in, IDA PMID:15861129
- COPS5: located in, IDA PMID:16300740; IEA
- APP: located in, IDA PMID:20427278
- ITGB1BP1: located in, IDA PMID:11919189
- KLHL7: located in, IDA PMID:27392078
- DNAJB6: located in, IDA PMID:10954706; IEA
- PICALM: colocalizes with, ISS
- STX8: located in, IDA PMID:18570918
- SNX5: part of, IDA PMID:25825816
- XRCC3: located in, IDA PMID:16215984; IEA
- TRAPPC12: colocalizes with, IMP PMID:21525244
- RNF207: is active in, IBA | located in, IMP PMID:25281747
- TMEM192: located in, IDA (part of fibroblast; part of lung) PMID:22736246
- CTLA4: located in, IDA PMID:15814706
- MAP6: located in, IDA PMID:17210638
- RAB4B: located in, IDA (part of fibroblast) PMID:19590752; IDA (part of adipocyte) PMID:19590752
- GGPS1: located in, IMP PMID:32403198; IEA
- DNM1L (dynamin 1L): located in, IDA (part of foreskin fibroblast) PMID:9472031; IDA PMID:9570752; IEA
- PDLIM4 (PDZ and LIM domain 4): located in, IDA PMID:19307596; IEA
- ANKRD13D: located in, IDA PMID:22298428; IEA
- ABCD1: located in, IDA (part of corticotroph; part of pituitary gland; part of skeletal muscle tissue) PMID:17761426
- CSNK1D: located in, IDA PMID:16027726; IEA
- PRDX5 (peroxiredoxin 5): located in, IDA PMID:10095767
- DCUN1D3 (defective in cullin neddylation 1 domain containing 3): located in, IDA PMID:18823379; IEA
- SEC31A: located in, IDA PMID:17196169; IDA PMID:19401338
- NDRG1: located in, IDA PMID:17786215
- RACK1: located in, IDA PMID:11279199; IEA
- PCLAF: located in, IDA PMID:21673012; IEA
- GGT2P: located in, IDA PMID:23682772; IEA
- VCP: located in, IDA PMID:16275660
- USP33: located in, IDA PMID:24056301; IEA
- HTT (huntingtin): located in, IMP PMID:17947297; ISS
- CAPN6: located in, IDA PMID:17210638; IEA
- KIRREL1: located in, IDA (part of podocyte) PMID:21402783
- CLU: located in, IDA PMID:20068069; IDA PMID:21567405; IEA
- TGM2: located in, IDA PMID:17116873; IEA
- BAG5: located in, IDA PMID:15603737
- S100A14: is active in, IBA | located in, IDA PMID:11944983
- CAV1: is active in, IBA | located in, IDA (part of glioblast) PMID:19931615; ISS; IEA
- JCAD: located in, IDA (part of blood vessel endothelial cell) PMID:28705794
- STX6: located in, IDA PMID:10506127; IDA PMID:16154903; IEA
- CLIC1: located in, IDA PMID:12681486
- OBSL1: located in, TAS PMID:17289344; IDA (part of cerebellar granule cell) PMID:21572988; IEA
- EGFR: located in, IMP (part of brain microvascular endothelial cell) PMID:24854121; IEA
- NANOS2: is active in, IBA | located in, IDA PMID:19168545; IEA
- TPD52L2: located in, IDA PMID:16112108
- VTI1A: located in, ISS (part of neuronal cell body; part of hippocampal neuron)
- CDK5RAP2: located in, IDA PMID:17959831
- DCPS: located in, IPI PMID:15769464; IEA
- EPG5 (ectopic P-granules 5 autophagy tethering factor): located in, IDA PMID:29130391; IEA
- ARHGAP1: located in, IDA PMID:16380373; IEA
- SLC2A4: is active in, IBA | located in, IDA PMID:12556481; IDA PMID:14562105; IDA (part of adipocyte) PMID:19590752; IEA
- MAD2L1: located in, IDA PMID:20870947; IDA PMID:8824189
- UBQLN1 (ubiquilin 1): located in, NAS PMID:11853878; IDA PMID:12095988
- SH3GL2: located in, IMP (part of brain microvascular endothelial cell) PMID:24854121
- NOX4: located in, IDA PMID:15721269; IEA; ISS (part of cardiac muscle cell) PMID:27525436
- SLC1A3: located in, ISS (part of capillary endothelial cell; part of vasculature of brain)
- UBR5: located in, IDA PMID:18076571
- TSC2: located in, IDA PMID:8806680
- CCDC78: located in, IDA PMID:22818856; IEA
- TTBK1: located in, ISS (part of pyramidal neuron; part of temporal cortex) PMID:16923168
- HMGCLL1: located in, IDA PMID:22865860
- DNAJB2: located in, IDA PMID:28031292
- TSPAN1 (tetraspanin 1): located in, IDA PMID:22378020
- CERT1: colocalizes with, IDA PMID:16895911
- BCL10: located in, IDA PMID:16127295; IEA
- SPRR3: located in, IDA (part of vascular associated smooth muscle cell) PMID:19211270
- SYNJ1: is active in, IBA | located in, ISS; IEA
- CLDN19: located in, IMP (part of retinal pigment epithelial cell) PMID:27593915
- RAPGEF2: located in, IDA PMID:11359771; IEA
- ALOX5: located in, IDA PMID:19022417; IEA
- PDE4A: located in, IDA PMID:11306681; IEA
- VAPA (VAMP associated protein A): colocalizes with, IDA PMID:16895911
- PPP1R16B: located in, IDA PMID:12055102
- PKP4: located in, IDA PMID:8937994
- CEP43: located in, IDA PMID:17888034
- SRCAP: located in, IDA PMID:10702287
- TF: located in, IDA PMID:15880641 | part of, IDA PMID:20202662
- STX10: located in, IDA PMID:16154903; IDA PMID:9446797; IEA
- ENPP3: located in, IDA PMID:10513816
- ADCY10: located in, IDA PMID:15659711; IEA
- PRDX6 (peroxiredoxin 6): located in, IDA PMID:16186110
- TFRC: located in, IDA PMID:16380373; IEA | part of, IDA PMID:20202662
- GALNT4: located in, IDA PMID:12506059
- GTPBP4: located in, IDA PMID:17210637
- PTPN22: located in, IDA PMID:10068674
- INPP5K: located in, IDA PMID:18774950; IDA PMID:21712384
- HSP90B1: is active in, IBA | located in, IDA PMID:10497210
- DCTN3: located in, IDA PMID:9722614
- FBXL5: located in, IDA PMID:17532294; IEA
- S100B: located in, IDA PMID:12118070; IDA PMID:15033494
- VPS54: located in, IDA PMID:15878329
- STK26: located in, IDA PMID:22291017
- RANGAP1: is active in, IBA | located in, IDA PMID:26308891; IEA
- CALCOCO2: located in, IDA PMID:9230084; IEA
- FBXW8: located in, IDA (part of cerebellar granule cell) PMID:21572988; IEA
- RAD51C: located in, IDA PMID:16215984; IEA
- ATP9B: located in, IDA PMID:21914794
- ASGR2: located in, IDA PMID:11408579
- UBE2I (ubiquitin conjugating enzyme E2 I): is active in, IDA PMID:17446168 | located in, IEA
- APBA3: located in, IDA PMID:19726677; IEA
- COPS3: located in, IDA PMID:15861129
- SELE: located in, IDA PMID:12960351
- MYO16: is active in, IBA | located in, IDA PMID:17029291
- EIF4E: located in, IDA PMID:23814182
- VAMP5: located in, ISS (part of cardiac muscle cell); IEA
- SLC11A2: located in, IDA PMID:10751401; IDA PMID:12475959; IDA PMID:18776082
- CUL7: located in, IDA (part of cerebellar granule cell) PMID:21572988; IEA
- ANXA4: located in, IDA PMID:16687573
- TPPP: located in, IDA PMID:15590652
- NOS1: located in, ISS PMID:17027776
- CYFIP2: located in, IDA PMID:10449408; IEA
- DLG1: located in, IDA (part of smooth muscle cell) PMID:21615688
- TRAF6: located in, IDA PMID:11751921
- REP15: located in, IDA PMID:16195351
- TWF1: located in, IEA; ISS PMID:12807912
- CDH1: located in, IDA PMID:16338932
- PINK1: located in, IDA (part of glial cell; part of brain) PMID:16702191
- NANOS1 (nanos C2HC-type zinc finger 1): is active in, IBA | located in, IDA PMID:17047063; IDA PMID:19168546; IEA
- FAT1: located in, IDA PMID:15922730
- AURKA: located in, IDA PMID:20531406
- AGGF1: located in, IDA PMID:14961121
- ZNF35: located in, IDA PMID:20186958
- CIB1: located in, IDA PMID:11756406; IEA
- HMGB2: located in, IDA PMID:11909973; IDA (part of neutrophil) PMID:9010268
- ITGB1: colocalizes with, IEA | located in, IDA PMID:20183869
- MVP (major vault protein): located in, IDA PMID:16441665; IEA
- HYAL2: located in, IDA PMID:16600643
- CX3CR1: located in, ISS (part of hippocampal neuron)
- RAB34: located in, IDA PMID:16138900
- PSMF1: located in, IDA PMID:18495667
- TMEM134: located in, IDA PMID:27899274; IEA
- TYR: located in, IDA PMID:11092760
- FLOT2: located in, IDA PMID:21119006
- TPD52L1 (TPD52 like 1): located in, IDA PMID:12963375; IDA PMID:16112108
- HRNR: located in, IDA (part of keratinocyte) PMID:21282207
- MYO9B: located in, IDA PMID:8907710; IEA
- DAOA: located in, IDA PMID:21679769
- ANKRD13C: located in, IDA PMID:20959461
- HSPA1A: located in, IDA PMID:10205060; IDA PMID:15603737; IEA
- AKAP6: located in, IDA (part of regular ventricular cardiac myocyte) PMID:11590243; ISS; ISS (part of cardiac muscle cell; part of cardiac ventricle; part of heart); IEA
- FAF1: located in, IDA PMID:11713579
- RAB15: located in, IDA PMID:16195351
- SNF8: located in, IDA PMID:17714434
- NPC1: located in, IDA PMID:12554680
- MAGEE1: located in, IEA; ISS PMID:14623885
- KCNA3: located in, IDA PMID:8774427; IEA
- LCP1 (lymphocyte cytosolic protein 1): located in, IDA PMID:20183869
- PLSCR1 (phospholipid scramblase 1): located in, IDA PMID:22052202; IDA PMID:26745724; IEA
- THBS3: located in, IDA PMID:11943589
- LRPPRC: located in, IDA PMID:12762840
- PKHD1: located in, IDA PMID:20709014
- GNB2 (G protein subunit beta 2): located in, IDA PMID:16498633; IEA
- PARK7: located in, IDA PMID:25468996
- PRKACA: located in, IDA PMID:21085490
- COPS8: located in, IDA PMID:9535219
- EZR: located in, IDA (part of intestinal epithelial cell) PMID:24862762
- RAD51: located in, IDA PMID:16215984; IEA
- GBP4: located in, IDA PMID:17266443; IEA
- SPINK5: located in, IDA PMID:15680911
- YWHAB: located in, IDA PMID:12963375
- CTNNB1: located in, IDA PMID:19038973
- SPAST: located in, IDA PMID:15147984; IEA
- AIF1: located in, IDA (part of vascular associated smooth muscle cell) PMID:9614071
- RAB3B: located in, IDA PMID:19717423; IEA
- ATRAID: located in, IDA PMID:21723284
- MT3: located in, IDA PMID:20039155
- LIMS1: located in, IDA PMID:21390327
- ARFGEF1: located in, IDA PMID:22084092; IEA
- P2RX4: located in, IDA PMID:12088286
- APC2: located in, IDA PMID:10644998; IDA PMID:10646860; IDA PMID:11691822; IEA
- MAP1S: located in, IDA PMID:12762840
- SLC8A3 (solute carrier family 8 member A3): located in, IDA PMID:21959935; IEA
- SNCA: located in, IDA PMID:20039155
- MIR223: located in, ISS (part of cardiac muscle cell)
- MIR214: located in, IDA (part of distal convoluted tubule; part of proximal convoluted tubule) PMID:24158985
- NOS1AP: located in, ISS (part of regular ventricular cardiac myocyte) PMID:18337493
- PTCH1: located in, IDA PMID:11278759
- RAB3C: located in, IDA PMID:19717423; IEA
- S100A6: is active in, IBA | located in, IDA PMID:12118070
- AANAT: located in, IDA PMID:11313340
- CA4: located in, IDA PMID:17409381
- SLC39A13: located in, IEA; ISS PMID:18985159
- LAMP2: located in, IMP PMID:26203154
- NDFIP1: is active in, IBA | located in, IDA PMID:18776082
- MSN: located in, IDA (part of intestinal epithelial cell) PMID:24862762
- SORT1 (sortilin 1): located in, IDA PMID:11331584
- APOD: located in, IDA PMID:14551159
- TMEM100: located in, IDA PMID:22783020; IEA
- RAC3: located in, IDA PMID:11756406; IEA
- CALR: located in, IDA PMID:1911778; IEA
- GPER1: located in, IDA PMID:21540189; IEA
- BUB1B: located in, IDA PMID:20531406
- ATXN10: located in, IDA PMID:15201271; IDA PMID:16498633; IEA
- OLFM4: located in, IDA PMID:16566923
- COBL: is active in, IBA | located in, ISS; IEA
- PDCD6: located in, IDA PMID:17196169
- CTIF: located in, IDA PMID:19648179; IEA
- NF2: located in, IDA PMID:17210637; IEA
- ATP9A: located in, IDA PMID:21914794
- TPD52: located in, IDA PMID:16112108
- NELL1: located in, IDA PMID:21723284
- CIDEB (cell death inducing DFFA like effector b): located in, IDA PMID:12595532
- LGMN: located in, IDA (existence overlaps cellular response to hepatocyte growth factor stimulus) PMID:21237226
- VPS53: located in, IDA PMID:15878329
- TRAPPC2: located in, IDA PMID:12681486; IEA
- VPS33A: located in, IDA PMID:19109425
- VAMP8: located in, IDA PMID:18570918
- GALNT2: located in, IDA PMID:12506059
- PKP1: located in, IDA PMID:20156963; IEA
- LCE1D: located in, IDA PMID:11698679
- PCSK9: located in, IDA PMID:18039658
- HMOX1: located in, IDA PMID:22503972
- INHBB: located in, IDA PMID:16650820; IEA
- MAP2K2: located in, IDA (part of smooth muscle cell) PMID:21615688
- ANKRD13A: located in, IDA PMID:22298428; IEA
- APEX1: located in, IDA PMID:12524539
- SCEL: located in, IDA (part of vascular associated smooth muscle cell) PMID:19211270
- MIR19B1: located in, ISS (part of cardiac muscle cell)
- KCNH2: located in, IMP PMID:25281747
- LYN: located in, IDA PMID:20605918; IEA

Genes annotated directly: located in, ISS; IEA (46):
BDNF, CCDC42, CMYA5, CYFIP1, DEPDC5, DGAT2, DMTN, FER1L6, FIGNL1, FLRT1, FSD2, GDPD1, GDPD3, HECTD3, KCNS1, KCNS2, KIF20B, LAMB1, LRAT, MAPK8IP3, MOSPD1, MYRIP, NICOL1, NOCT, NTRK2,
NXT2, PAFAH1B1, PICK1, PIK3R1, PRKCA, PRKCE, PRKCG, RAB10, RAB24, RSBN1, SEC16A, SEPTIN14, SHTN1, SIRT2, STING1, STX4, SYAP1, TESK1, TH, TMEM184A, VCL

Genes annotated directly: located in, IEA (268):
AFTPH, AIFM1, AKAP4, ALDH1A2, AP1G1, APBA1, AQP2, ARF3, ARF5, ARFGEF2, ARHGAP10, ASPSCR1, ATCAY, ATG7, ATN1, ATP2C2, ATP6V0A1, ATP6V0A2, BCL3, BNIP2, BPTF, BRI3, BRSK2, BTK, CABP1,
CABP2, CABP7, CALN1, CASC3, CBL, CCAR1, CCDC38, CCNF, CCNT2, CDC20, CDK19, CDK7, CENPF, CEP250, CERKL, CHI3L1, CKAP4, CLINT1, CNTRL, COPS6, CPEB4, CRBN, CYLD, DAB1, DAB2,
DDX4, DDX6, DEF6, DGKI, DISC1, DMD, DNAJA1, DOCK6, DOK1, EIF2AK3, EIF3G, EIF4H, EML1, EMP2, ENDOG, ERBB2, EXOC1, EXOC3, EXOC6, EXOC8, FAM168B, FASLG, FLNA, FMN2, FOXR1,
FXR1, FZD5, FZD9, GAK, GAPDH, GBP3, GGN, GLB1, GOLGA1, GSK3B, HEATR5B, HEPH, HERC5, HIP1R, HRAS, IFITM3, IGF2BP1, IGF2R, INHBA, IRAG1, ITGA2, ITPR1, KAT5, KCNA5, KCNB1,
KIF1A, KIF5A, KLHL20, KRT18, LDB3, LIMK2, LMTK1, LNPEP, LPXN, MAEL, MAF1, MAL2, MALT1, MAP1B, MAP2K1, MAP3K4, MAP7, MAPK8IP1, MAPKAP1, MEIS2, MGAT1, MOB2, MOB4, MOBP, MOGAT2,
MOGAT3, MRFAP1, MS4A3, MTMR2, MTMR6, MTMR9, MTPN, NCS1, NDOR1, NDRG2, NEURL1, NHLRC1, NME2, NMRAL1, NOS2, NPPA, NPY, NRBP1, OPTN, PAK2, PDCL3, PDE9A, PER2, PHEX, PI4KB,
PKN3, PLA2G2A, PLAAT3, PLCE1, PLCZ1, PLD1, PLEKHG5, PLVAP, PPM1F, PREX1, PRKAR2B, PRKCD, PRKD1, PRKRA, PROCR, PSTPIP1, PTGDS, PTGES, PTGES2, PTK2, PTOV1, PTPRR, RAB11FIP4, RAB1B, RAB29,
RAB38, RAB3IP, RAB8B, RANGRF, RAP1GAP2, RARA, RASA2, RASD1, RASGRP3, RASIP1, RBM4, RELT, RHBDD2, RHPN2, RNF128, SACK1E, SBF1, SBF2, SCN5A, SEC23A, SEC23B, SELENOM, SERBP1, SERHL2, SERINC3,
SERINC5, SERPINF1, SEZ6, SH3RF1, SIPA1, SLC2A12, SLC30A7, SLC34A1, SLC9A1, SLIRP, SNAP25, SNAP47, SNCG, SORBS2, SPAG9, SPIRE1, SPP1, SRD5A1, SRFBP1, ST8SIA2, STK16, STK33, STOM, STXBP1, SYNC,
SYNRG, SYP, SYT4, SYT5, TAMALIN, TARBP2, TNK2, TOLLIP, TRAF4, TRAIP, TRAK1, TRAPPC2B, TRAPPC2L, TRARG1, TRIM37, TRIM68, TRIP10, TRPC4AP, TRPC7, TSNAX, TSNAXIP1, TSTD1, UBQLN4, UGT1A1, UGT2B28,
UNC45A, UNC45B, UPF1, UPF2, USO1, USP2, USP20, USP29, VPS35, VPS50, WDR44, XKR8, XPC, YTHDC2, ZDHHC19, ZDHHC20, ZFTRAF1, ZPR1

Genes annotated directly: located in, ISS (13):
MAGI2, KIF5B, PACSIN1, TENM1, DNM3, RAB14, DYNC1I1, DAAM1, VAMP2, PIK3CA, PLN, ATP2A1, CCR2

Genes annotated directly: is active in, IBA (11):
ANP32CP, DAZAP1, HSP90AA2P, HSP90AB2P, HSP90AB3P, HSP90AB4P, PLEC, PPP1R13B, S100A16, SPATA32, SYNJ2

Genes annotated directly: is active in, IBA | located in, IEA (5):
EHD1 EHD2 EHD3 EHD4 HCRT

Genes annotated directly: is active in, IEA (4):
ARMH3, DPH1, DPH2, GAD1

Complexes and other annotated entities (4):
- DCPS decapping scavenger complex: located in, IPI PMID:15769464
- hsa-miR-155-5p: located in, ISS (part of inflammatory cell; existence overlaps immune response)
- Voltage-gated potassium channel complex variant 2: located in, IMP PMID:25281747
- Amyloid-beta protein 42 oligomeric complex: colocalizes with, IDA (part of astrocyte) PMID:19406747

Further genes annotated to more specific terms (31):
- ACTL7A (actin like 7A)
- ACTL9 (actin like 9)
- ACTRT1 (actin related protein T1)
- ACTRT2 (actin related protein T2)
- ACTRT3 (actin related protein T3)
- ADAM10 (ADAM metallopeptidase domain 10)
- BCAP31 (B cell receptor associated protein 31)
- CAPN2 (calpain 2)
- CAPZA3 (capping actin protein of muscle Z-line subunit alpha 3)
- CAPZB (capping actin protein of muscle Z-line subunit beta)
- CCIN (calicin)
- CISD2 (CDGSH iron sulfur domain 2)
- CYBA (cytochrome b-245 alpha chain)
- CYBB (cytochrome b-245 beta chain)
- CYLC1 (cylicin 1)
- CYLC2 (cylicin 2)
- DBI (diazepam binding inhibitor, acyl-CoA binding protein)
- FABP9 (fatty acid binding protein 9)
- FNDC8 (fibronectin type III domain containing 8)
- GDPD5 (glycerophosphodiester phosphodiesterase domain containing 5)
- GSTO2 (glutathione S-transferase omega 2)
- OSBP2 (oxysterol binding protein 2)
- OSBPL1A (oxysterol binding protein like 1A)
- OSBPL2 (oxysterol binding protein like 2)
- OSBPL3 (oxysterol binding protein like 3)
- OSBPL6 (oxysterol binding protein like 6)
- OSBPL7 (oxysterol binding protein like 7)
- RANBP2 (RAN binding protein 2)
- SYT6 (synaptotagmin 6)
- TRIM13 (tripartite motif containing 13)
- WBP2NL (WBP2 N-terminal like)
